# Collagen Diseases

Organism: Homo sapiens
Source: Enrichr library DisGeNET
Set type: genes associated with a disease
Resource: https://www.disgenet.org

Genes (28):
- APOH (apolipoprotein H)
- ATN1 (atrophin 1)
- CCL5 (C-C motif chemokine ligand 5)
- CDR3 (Cerebellar degeneration-related autoantigen-3)
- COL1A1 (collagen type I alpha 1 chain)
- COL1A2 (collagen type I alpha 2 chain)
- COL2A1 (collagen type II alpha 1 chain)
- DDR1 (discoidin domain receptor tyrosine kinase 1)
- DES (desmin)
- ERAP1 (endoplasmic reticulum aminopeptidase 1)
- FCGR3A (Fc gamma receptor IIIa)
- HLA-C (major histocompatibility complex, class I, C)
- HLA-DRB1 (major histocompatibility complex, class II, DR beta 1)
- HLA-G (major histocompatibility complex, class I, G)
- IL17B (interleukin 17B)
- IL20 (interleukin 20)
- ITGA2 (integrin subunit alpha 2)
- MAS1 (MAS1 proto-oncogene, G protein-coupled receptor)
- MGP (matrix Gla protein)
- PDLIM7 (PDZ and LIM domain 7)
- PSMB9 (proteasome 20S subunit beta 9)
- SPTBN1 (spectrin beta, non-erythrocytic 1)
- TNC (tenascin C)
- TNF (tumor necrosis factor)
- TNP1 (transition protein 1)
- TRIM21 (tripartite motif containing 21)
- VEGFA (vascular endothelial growth factor A)
- VIL1 (villin 1)
